Organism: Homo sapiens
Source: Rat Genome Database disease ontology annotations
Evidence codes: IAGP association of genotype and phenotype

Genes annotated directly (1):
- MAX (MYC associated transcriptional regulator X): IAGP from OMIM; IAGP from ClinVar PMID:11031250; IAGP from ClinVar PMID:25741868

Disease: Polydactyly-Macrocephaly Syndrome
A disease characterized by postaxial polydactyly and progressive macrocephaly. Caused by heterozygous mutation in the MAX gene on chromosome 14q23.
Identifier: DOID:9007131
Synonyms: PDMCS
Parent terms: is a Postaxial Polydactyly; is a Macrocephaly
